microRNA set: Diabetic cardiomyopathy (part 2 of 2)
Species: Homo sapiens
Database: miEAA, KEGG mature

microRNAs, continued:
hsa-miR-4716-3p, hsa-miR-4716-5p, hsa-miR-4717-5p, hsa-miR-4718, hsa-miR-4719, hsa-miR-4720-3p, hsa-miR-4722-3p, hsa-miR-4722-5p, hsa-miR-4723-3p, hsa-miR-4723-5p, hsa-miR-4725-3p, hsa-miR-4725-5p, hsa-miR-4726-5p, hsa-miR-4727-5p, hsa-miR-4728-5p, hsa-miR-4731-3p, hsa-miR-4731-5p, hsa-miR-4732-3p, hsa-miR-4732-5p, hsa-miR-4733-3p, hsa-miR-4733-5p, hsa-miR-4735-3p, hsa-miR-4735-5p, hsa-miR-4736, hsa-miR-4739,
hsa-miR-4741, hsa-miR-4742-3p, hsa-miR-4745-3p, hsa-miR-4746-3p, hsa-miR-4747-3p, hsa-miR-4747-5p, hsa-miR-4749-3p, hsa-miR-4751, hsa-miR-4752, hsa-miR-4753-3p, hsa-miR-4753-5p, hsa-miR-4755-3p, hsa-miR-4755-5p, hsa-miR-4756-5p, hsa-miR-4757-3p, hsa-miR-4757-5p, hsa-miR-4760-3p, hsa-miR-4761-5p, hsa-miR-4762-3p, hsa-miR-4762-5p, hsa-miR-4763-3p, hsa-miR-4768-3p, hsa-miR-4768-5p, hsa-miR-4769-5p, hsa-miR-4770,
hsa-miR-4773, hsa-miR-4774-3p, hsa-miR-4775, hsa-miR-4776-3p, hsa-miR-4776-5p, hsa-miR-4777-3p, hsa-miR-4777-5p, hsa-miR-4778-3p, hsa-miR-4778-5p, hsa-miR-4779, hsa-miR-4781-3p, hsa-miR-4781-5p, hsa-miR-4784, hsa-miR-4786-3p, hsa-miR-4786-5p, hsa-miR-4789-3p, hsa-miR-4789-5p, hsa-miR-4790-3p, hsa-miR-4791, hsa-miR-4793-3p, hsa-miR-4793-5p, hsa-miR-4795-3p, hsa-miR-4796-3p, hsa-miR-4796-5p, hsa-miR-4797-5p,
hsa-miR-4799-5p, hsa-miR-4800-5p, hsa-miR-4801, hsa-miR-4803, hsa-miR-4804-5p, hsa-miR-483-3p, hsa-miR-483-5p, hsa-miR-484, hsa-miR-485-5p, hsa-miR-486-3p, hsa-miR-486-5p, hsa-miR-487a-3p, hsa-miR-488-3p, hsa-miR-488-5p, hsa-miR-490-3p, hsa-miR-490-5p, hsa-miR-491-5p, hsa-miR-492, hsa-miR-493-3p, hsa-miR-493-5p, hsa-miR-494-3p, hsa-miR-494-5p, hsa-miR-495-3p, hsa-miR-495-5p, hsa-miR-496,
hsa-miR-497-3p, hsa-miR-497-5p, hsa-miR-498-5p, hsa-miR-4999-3p, hsa-miR-4999-5p, hsa-miR-499a-3p, hsa-miR-499a-5p, hsa-miR-499b-3p, hsa-miR-5000-3p, hsa-miR-5001-3p, hsa-miR-5001-5p, hsa-miR-5002-5p, hsa-miR-5003-3p, hsa-miR-5004-5p, hsa-miR-5006-3p, hsa-miR-5006-5p, hsa-miR-5007-3p, hsa-miR-5007-5p, hsa-miR-5008-3p, hsa-miR-5008-5p, hsa-miR-5009-5p, hsa-miR-500a-3p, hsa-miR-501-3p, hsa-miR-501-5p, hsa-miR-5010-5p,
hsa-miR-5011-5p, hsa-miR-502-3p, hsa-miR-503-3p, hsa-miR-503-5p, hsa-miR-504-3p, hsa-miR-504-5p, hsa-miR-5047, hsa-miR-505-3p, hsa-miR-505-5p, hsa-miR-507, hsa-miR-508-3p, hsa-miR-508-5p, hsa-miR-5088-3p, hsa-miR-5089-3p, hsa-miR-5089-5p, hsa-miR-509-3-5p, hsa-miR-509-5p, hsa-miR-5091, hsa-miR-5093, hsa-miR-510-3p, hsa-miR-511-3p, hsa-miR-512-3p, hsa-miR-513a-3p, hsa-miR-513a-5p, hsa-miR-513b-5p,
hsa-miR-513c-3p, hsa-miR-515-5p, hsa-miR-516a-3p, hsa-miR-516b-3p, hsa-miR-516b-5p, hsa-miR-5187-5p, hsa-miR-5189-3p, hsa-miR-5189-5p, hsa-miR-518a-5p, hsa-miR-518c-3p, hsa-miR-518c-5p, hsa-miR-518d-5p, hsa-miR-518e-5p, hsa-miR-518f-5p, hsa-miR-5190, hsa-miR-5192, hsa-miR-5193, hsa-miR-5194, hsa-miR-5195-3p, hsa-miR-5195-5p, hsa-miR-5196-3p, hsa-miR-5196-5p, hsa-miR-5197-3p, hsa-miR-5197-5p, hsa-miR-519a-3p,
hsa-miR-519a-5p, hsa-miR-519b-3p, hsa-miR-519b-5p, hsa-miR-519c-3p, hsa-miR-519c-5p, hsa-miR-519d-3p, hsa-miR-519e-5p, hsa-miR-520a-3p, hsa-miR-520a-5p, hsa-miR-520b-3p, hsa-miR-520c-3p, hsa-miR-520c-5p, hsa-miR-520d-3p, hsa-miR-520d-5p, hsa-miR-520e-3p, hsa-miR-520f-3p, hsa-miR-520f-5p, hsa-miR-520g-3p, hsa-miR-520h, hsa-miR-522-5p, hsa-miR-523-5p, hsa-miR-524-5p, hsa-miR-525-5p, hsa-miR-526a-5p, hsa-miR-526b-3p,
hsa-miR-526b-5p, hsa-miR-527, hsa-miR-532-3p, hsa-miR-541-3p, hsa-miR-541-5p, hsa-miR-542-3p, hsa-miR-542-5p, hsa-miR-543, hsa-miR-544a, hsa-miR-544b, hsa-miR-545-3p, hsa-miR-545-5p, hsa-miR-548a-3p, hsa-miR-548a-5p, hsa-miR-548aa, hsa-miR-548ab, hsa-miR-548ac, hsa-miR-548ad-5p, hsa-miR-548ae-3p, hsa-miR-548ae-5p, hsa-miR-548ag, hsa-miR-548ah-3p, hsa-miR-548ah-5p, hsa-miR-548ai, hsa-miR-548aj-3p,
hsa-miR-548aj-5p, hsa-miR-548ak, hsa-miR-548am-3p, hsa-miR-548am-5p, hsa-miR-548an, hsa-miR-548ao-3p, hsa-miR-548ao-5p, hsa-miR-548ap-3p, hsa-miR-548ap-5p, hsa-miR-548aq-3p, hsa-miR-548aq-5p, hsa-miR-548ar-3p, hsa-miR-548ar-5p, hsa-miR-548as-3p, hsa-miR-548as-5p, hsa-miR-548at-3p, hsa-miR-548at-5p, hsa-miR-548au-5p, hsa-miR-548av-3p, hsa-miR-548av-5p, hsa-miR-548aw, hsa-miR-548ax, hsa-miR-548ay-3p, hsa-miR-548ay-5p, hsa-miR-548az-3p,
hsa-miR-548b-3p, hsa-miR-548b-5p, hsa-miR-548ba, hsa-miR-548bb-3p, hsa-miR-548bb-5p, hsa-miR-548c-3p, hsa-miR-548c-5p, hsa-miR-548d-3p, hsa-miR-548d-5p, hsa-miR-548e-3p, hsa-miR-548e-5p, hsa-miR-548f-3p, hsa-miR-548f-5p, hsa-miR-548g-3p, hsa-miR-548g-5p, hsa-miR-548h-3p, hsa-miR-548h-5p, hsa-miR-548i, hsa-miR-548j-3p, hsa-miR-548j-5p, hsa-miR-548k, hsa-miR-548l, hsa-miR-548n, hsa-miR-548o-5p, hsa-miR-548p,
hsa-miR-548s, hsa-miR-548t-3p, hsa-miR-548u, hsa-miR-548w, hsa-miR-548x-3p, hsa-miR-548x-5p, hsa-miR-548y, hsa-miR-548z, hsa-miR-549a-3p, hsa-miR-550a-5p, hsa-miR-551b-5p, hsa-miR-552-3p, hsa-miR-552-5p, hsa-miR-555, hsa-miR-556-5p, hsa-miR-557, hsa-miR-5571-3p, hsa-miR-5571-5p, hsa-miR-5572, hsa-miR-5579-3p, hsa-miR-5579-5p, hsa-miR-558, hsa-miR-5580-3p, hsa-miR-5582-3p, hsa-miR-5582-5p,
hsa-miR-5583-3p, hsa-miR-5584-5p, hsa-miR-5586-3p, hsa-miR-5586-5p, hsa-miR-5587-5p, hsa-miR-5588-3p, hsa-miR-5589-5p, hsa-miR-559, hsa-miR-5590-3p, hsa-miR-5590-5p, hsa-miR-5591-3p, hsa-miR-5591-5p, hsa-miR-561-3p, hsa-miR-562, hsa-miR-564, hsa-miR-567, hsa-miR-568, hsa-miR-5680, hsa-miR-5683, hsa-miR-5684, hsa-miR-5685, hsa-miR-5688, hsa-miR-5689, hsa-miR-569, hsa-miR-5690,
hsa-miR-5691, hsa-miR-5692a, hsa-miR-5692b, hsa-miR-5692c, hsa-miR-5693, hsa-miR-5694, hsa-miR-5696, hsa-miR-5697, hsa-miR-5698, hsa-miR-5699-3p, hsa-miR-5699-5p, hsa-miR-570-3p, hsa-miR-570-5p, hsa-miR-5700, hsa-miR-5701, hsa-miR-5702, hsa-miR-5703, hsa-miR-5704, hsa-miR-571, hsa-miR-5739, hsa-miR-574-3p, hsa-miR-574-5p, hsa-miR-575, hsa-miR-576-5p, hsa-miR-577,
hsa-miR-5787, hsa-miR-579-3p, hsa-miR-580-3p, hsa-miR-582-5p, hsa-miR-583, hsa-miR-585-3p, hsa-miR-585-5p, hsa-miR-586, hsa-miR-588, hsa-miR-589-5p, hsa-miR-590-3p, hsa-miR-590-5p, hsa-miR-591, hsa-miR-593-3p, hsa-miR-595, hsa-miR-599, hsa-miR-602, hsa-miR-603, hsa-miR-605-3p, hsa-miR-606, hsa-miR-607, hsa-miR-6072, hsa-miR-6074, hsa-miR-6077, hsa-miR-6079,
hsa-miR-608, hsa-miR-6080, hsa-miR-6081, hsa-miR-6083, hsa-miR-6085, hsa-miR-6086, hsa-miR-6088, hsa-miR-6089, hsa-miR-609, hsa-miR-6090, hsa-miR-610, hsa-miR-612, hsa-miR-6124, hsa-miR-6126, hsa-miR-6127, hsa-miR-6128, hsa-miR-6129, hsa-miR-613, hsa-miR-6130, hsa-miR-6131, hsa-miR-6132, hsa-miR-6133, hsa-miR-6134, hsa-miR-615-3p, hsa-miR-616-5p,
hsa-miR-6165, hsa-miR-619-3p, hsa-miR-619-5p, hsa-miR-620, hsa-miR-621, hsa-miR-623, hsa-miR-624-3p, hsa-miR-625-3p, hsa-miR-625-5p, hsa-miR-626, hsa-miR-627-3p, hsa-miR-627-5p, hsa-miR-628-3p, hsa-miR-628-5p, hsa-miR-629-3p, hsa-miR-629-5p, hsa-miR-630, hsa-miR-631, hsa-miR-632, hsa-miR-633, hsa-miR-634, hsa-miR-636, hsa-miR-637, hsa-miR-638, hsa-miR-640,
hsa-miR-641, hsa-miR-642a-3p, hsa-miR-642a-5p, hsa-miR-642b-3p, hsa-miR-642b-5p, hsa-miR-643, hsa-miR-644a, hsa-miR-646, hsa-miR-647, hsa-miR-6499-3p, hsa-miR-650, hsa-miR-6501-3p, hsa-miR-6501-5p, hsa-miR-6502-5p, hsa-miR-6503-3p, hsa-miR-6504-3p, hsa-miR-6504-5p, hsa-miR-6506-5p, hsa-miR-6508-3p, hsa-miR-6508-5p, hsa-miR-6509-3p, hsa-miR-651-3p, hsa-miR-651-5p, hsa-miR-6510-5p, hsa-miR-6511a-3p,
hsa-miR-6511a-5p, hsa-miR-6511b-3p, hsa-miR-6512-3p, hsa-miR-6512-5p, hsa-miR-6513-3p, hsa-miR-6513-5p, hsa-miR-6514-3p, hsa-miR-6514-5p, hsa-miR-6515-5p, hsa-miR-6516-3p, hsa-miR-6516-5p, hsa-miR-652-3p, hsa-miR-652-5p, hsa-miR-653-5p, hsa-miR-654-3p, hsa-miR-654-5p, hsa-miR-655-3p, hsa-miR-655-5p, hsa-miR-656-5p, hsa-miR-658, hsa-miR-659-3p, hsa-miR-660-3p, hsa-miR-661, hsa-miR-662, hsa-miR-663a,
hsa-miR-664a-3p, hsa-miR-664b-3p, hsa-miR-665, hsa-miR-668-3p, hsa-miR-670-3p, hsa-miR-670-5p, hsa-miR-671-5p, hsa-miR-6715b-5p, hsa-miR-6718-5p, hsa-miR-6720-5p, hsa-miR-6721-5p, hsa-miR-6722-3p, hsa-miR-6722-5p, hsa-miR-6726-5p, hsa-miR-6727-3p, hsa-miR-6728-3p, hsa-miR-6729-3p, hsa-miR-6731-5p, hsa-miR-6732-3p, hsa-miR-6732-5p, hsa-miR-6733-5p, hsa-miR-6734-3p, hsa-miR-6734-5p, hsa-miR-6736-5p, hsa-miR-6737-3p,
hsa-miR-6737-5p, hsa-miR-6738-3p, hsa-miR-6738-5p, hsa-miR-6739-3p, hsa-miR-6739-5p, hsa-miR-6741-5p, hsa-miR-6742-3p, hsa-miR-6743-5p, hsa-miR-6744-3p, hsa-miR-6745, hsa-miR-6746-5p, hsa-miR-6747-3p, hsa-miR-6747-5p, hsa-miR-6749-3p, hsa-miR-675-3p, hsa-miR-675-5p, hsa-miR-6750-5p, hsa-miR-6751-3p, hsa-miR-6751-5p, hsa-miR-6752-3p, hsa-miR-6752-5p, hsa-miR-6753-3p, hsa-miR-6754-5p, hsa-miR-6755-5p, hsa-miR-6756-3p,
hsa-miR-6756-5p, hsa-miR-6757-3p, hsa-miR-6757-5p, hsa-miR-6758-3p, hsa-miR-6758-5p, hsa-miR-6759-3p, hsa-miR-676-3p, hsa-miR-6760-3p, hsa-miR-6760-5p, hsa-miR-6761-5p, hsa-miR-6763-5p, hsa-miR-6764-3p, hsa-miR-6765-3p, hsa-miR-6765-5p, hsa-miR-6766-5p, hsa-miR-6768-3p, hsa-miR-6768-5p, hsa-miR-6769a-5p, hsa-miR-6769b-3p, hsa-miR-6769b-5p, hsa-miR-6770-5p, hsa-miR-6771-3p, hsa-miR-6771-5p, hsa-miR-6772-3p, hsa-miR-6772-5p,
hsa-miR-6773-3p, hsa-miR-6775-3p, hsa-miR-6776-5p, hsa-miR-6777-3p, hsa-miR-6778-3p, hsa-miR-6778-5p, hsa-miR-6779-3p, hsa-miR-6779-5p, hsa-miR-6780a-3p, hsa-miR-6780a-5p, hsa-miR-6780b-5p, hsa-miR-6781-3p, hsa-miR-6781-5p, hsa-miR-6782-3p, hsa-miR-6782-5p, hsa-miR-6783-3p, hsa-miR-6784-3p, hsa-miR-6785-5p, hsa-miR-6787-3p, hsa-miR-6788-5p, hsa-miR-6789-3p, hsa-miR-6790-3p, hsa-miR-6791-3p, hsa-miR-6791-5p, hsa-miR-6792-3p,
hsa-miR-6793-3p, hsa-miR-6794-3p, hsa-miR-6794-5p, hsa-miR-6795-3p, hsa-miR-6795-5p, hsa-miR-6796-3p, hsa-miR-6797-5p, hsa-miR-6798-5p, hsa-miR-6799-3p, hsa-miR-6799-5p, hsa-miR-6800-3p, hsa-miR-6801-5p, hsa-miR-6802-3p, hsa-miR-6803-5p, hsa-miR-6804-5p, hsa-miR-6805-3p, hsa-miR-6805-5p, hsa-miR-6806-5p, hsa-miR-6807-5p, hsa-miR-6808-5p, hsa-miR-6809-3p, hsa-miR-6809-5p, hsa-miR-6810-5p, hsa-miR-6811-3p, hsa-miR-6812-3p,
hsa-miR-6812-5p, hsa-miR-6813-5p, hsa-miR-6814-5p, hsa-miR-6815-5p, hsa-miR-6817-3p, hsa-miR-6818-3p, hsa-miR-6818-5p, hsa-miR-6819-5p, hsa-miR-6820-3p, hsa-miR-6821-3p, hsa-miR-6821-5p, hsa-miR-6822-5p, hsa-miR-6824-3p, hsa-miR-6825-5p, hsa-miR-6826-3p, hsa-miR-6826-5p, hsa-miR-6827-3p, hsa-miR-6827-5p, hsa-miR-6828-3p, hsa-miR-6828-5p, hsa-miR-6829-3p, hsa-miR-6829-5p, hsa-miR-6830-5p, hsa-miR-6831-3p, hsa-miR-6831-5p,
hsa-miR-6832-3p, hsa-miR-6832-5p, hsa-miR-6833-3p, hsa-miR-6833-5p, hsa-miR-6834-5p, hsa-miR-6835-3p, hsa-miR-6836-3p, hsa-miR-6836-5p, hsa-miR-6837-5p, hsa-miR-6838-5p, hsa-miR-6840-3p, hsa-miR-6842-3p, hsa-miR-6842-5p, hsa-miR-6843-3p, hsa-miR-6844, hsa-miR-6845-3p, hsa-miR-6846-3p, hsa-miR-6846-5p, hsa-miR-6847-3p, hsa-miR-6847-5p, hsa-miR-6848-3p, hsa-miR-6848-5p, hsa-miR-6849-3p, hsa-miR-6849-5p, hsa-miR-6851-3p,
hsa-miR-6851-5p, hsa-miR-6852-3p, hsa-miR-6852-5p, hsa-miR-6853-5p, hsa-miR-6855-5p, hsa-miR-6856-3p, hsa-miR-6856-5p, hsa-miR-6857-5p, hsa-miR-6858-3p, hsa-miR-6859-3p, hsa-miR-6859-5p, hsa-miR-6860, hsa-miR-6862-3p, hsa-miR-6864-3p, hsa-miR-6864-5p, hsa-miR-6865-3p, hsa-miR-6865-5p, hsa-miR-6866-3p, hsa-miR-6866-5p, hsa-miR-6867-3p, hsa-miR-6867-5p, hsa-miR-6868-3p, hsa-miR-6869-5p, hsa-miR-6870-3p, hsa-miR-6870-5p,
hsa-miR-6871-5p, hsa-miR-6872-3p, hsa-miR-6873-3p, hsa-miR-6873-5p, hsa-miR-6874-3p, hsa-miR-6874-5p, hsa-miR-6875-3p, hsa-miR-6875-5p, hsa-miR-6876-3p, hsa-miR-6876-5p, hsa-miR-6877-5p, hsa-miR-6878-5p, hsa-miR-6880-5p, hsa-miR-6881-3p, hsa-miR-6882-3p, hsa-miR-6882-5p, hsa-miR-6883-3p, hsa-miR-6883-5p, hsa-miR-6884-3p, hsa-miR-6884-5p, hsa-miR-6886-3p, hsa-miR-6887-3p, hsa-miR-6887-5p, hsa-miR-6888-3p, hsa-miR-6889-3p,
hsa-miR-6890-3p, hsa-miR-6890-5p, hsa-miR-6891-3p, hsa-miR-6891-5p, hsa-miR-6892-3p, hsa-miR-6893-3p, hsa-miR-6893-5p, hsa-miR-6894-5p, hsa-miR-6895-3p, hsa-miR-6895-5p, hsa-miR-7-5p, hsa-miR-708-3p, hsa-miR-708-5p, hsa-miR-7106-5p, hsa-miR-7107-3p, hsa-miR-7107-5p, hsa-miR-7108-3p, hsa-miR-7109-5p, hsa-miR-711, hsa-miR-7110-3p, hsa-miR-7110-5p, hsa-miR-7111-3p, hsa-miR-7111-5p, hsa-miR-7112-3p, hsa-miR-7113-3p,
hsa-miR-7113-5p, hsa-miR-7114-3p, hsa-miR-7114-5p, hsa-miR-7150, hsa-miR-7151-3p, hsa-miR-7152-5p, hsa-miR-7153-3p, hsa-miR-7154-3p, hsa-miR-7154-5p, hsa-miR-7155-5p, hsa-miR-7156-3p, hsa-miR-7156-5p, hsa-miR-7157-3p, hsa-miR-7157-5p, hsa-miR-7159-3p, hsa-miR-7159-5p, hsa-miR-7160-3p, hsa-miR-7160-5p, hsa-miR-7161-5p, hsa-miR-7162-3p, hsa-miR-7162-5p, hsa-miR-718, hsa-miR-744-3p, hsa-miR-744-5p, hsa-miR-7515,
hsa-miR-760, hsa-miR-762, hsa-miR-764, hsa-miR-765, hsa-miR-766-3p, hsa-miR-766-5p, hsa-miR-767-3p, hsa-miR-767-5p, hsa-miR-769-3p, hsa-miR-769-5p, hsa-miR-7703, hsa-miR-7705, hsa-miR-7845-5p, hsa-miR-7847-3p, hsa-miR-7849-3p, hsa-miR-7850-5p, hsa-miR-7851-3p, hsa-miR-7853-5p, hsa-miR-7854-3p, hsa-miR-7855-5p, hsa-miR-7856-5p, hsa-miR-7975, hsa-miR-7976, hsa-miR-7977, hsa-miR-802,
hsa-miR-8054, hsa-miR-8055, hsa-miR-8058, hsa-miR-8060, hsa-miR-8063, hsa-miR-8064, hsa-miR-8065, hsa-miR-8067, hsa-miR-8069, hsa-miR-8072, hsa-miR-8073, hsa-miR-8075, hsa-miR-8077, hsa-miR-8081, hsa-miR-8082, hsa-miR-8083, hsa-miR-8084, hsa-miR-8085, hsa-miR-8086, hsa-miR-8089, hsa-miR-8485, hsa-miR-873-3p, hsa-miR-873-5p, hsa-miR-874-3p, hsa-miR-874-5p,
hsa-miR-876-5p, hsa-miR-877-3p, hsa-miR-877-5p, hsa-miR-885-5p, hsa-miR-887-5p, hsa-miR-888-3p, hsa-miR-888-5p, hsa-miR-889-3p, hsa-miR-889-5p, hsa-miR-890, hsa-miR-891a-3p, hsa-miR-892b, hsa-miR-892c-3p, hsa-miR-9-3p, hsa-miR-9-5p, hsa-miR-920, hsa-miR-921, hsa-miR-922, hsa-miR-924, hsa-miR-92a-1-5p, hsa-miR-92a-2-5p, hsa-miR-92a-3p, hsa-miR-92b-3p, hsa-miR-92b-5p, hsa-miR-93-3p,
hsa-miR-93-5p, hsa-miR-937-5p, hsa-miR-938, hsa-miR-939-3p, hsa-miR-939-5p, hsa-miR-940, hsa-miR-942-3p, hsa-miR-942-5p, hsa-miR-944, hsa-miR-9500, hsa-miR-96-3p, hsa-miR-96-5p, hsa-miR-98-3p, hsa-miR-98-5p, hsa-miR-99a-5p, hsa-miR-99b-3p, hsa-miR-99b-5p
